Transcription factor: NANOG (Nanog homeobox) (part 3 of 4)
Species: Homo sapiens
Database: TFLink, small- and large-scale evidence

Targets, continued:
MRPL57, MRPL58, MRPL9, MRPS11, MRPS12, MRPS14, MRPS15, MRPS16, MRPS17, MRPS18A, MRPS18B, MRPS18C, MRPS2, MRPS21, MRPS22, MRPS23, MRPS24, MRPS25, MRPS26, MRPS27, MRPS28, MRPS30, MRPS31, MRPS33, MRPS34,
MRPS35, MRPS6, MRPS7, MRPS9, MRRF, MRS2, MRTFA, MRTFB, MRTO4, MS4A18, MS4A6E, MSANTD2, MSANTD3, MSANTD4, MSC, MSH2, MSH3, MSH5, MSH6, MSI1, MSI2, MSL1, MSL2, MSL3, MSMO1,
MSMP, MSR1, MSRA, MSRB1, MSRB2, MSRB3, MST1, MST1R, MSTO1, MSX1, MSX2, MT-ATP6, MT-ATP8, MT-CO1, MT-CO2, MT-CO3, MT-CYB, MT-ND1, MT-ND2, MT-ND3, MT-ND4, MT-ND4L, MT-ND5, MT-ND6, MT1A,
MT1G, MT1H, MT1M, MT1X, MT2A, MT3, MTA2, MTA3, MTAP, MTARC1, MTARC2, MTBP, MTCH1, MTCH2, MTCL1, MTCL2, MTCL3, MTDH, MTERF1, MTERF2, MTERF3, MTERF4, MTF1, MTF2, MTFMT,
MTFP1, MTFR1, MTFR2, MTG1, MTG2, MTHFD1, MTHFD1L, MTHFD2, MTHFD2L, MTHFR, MTHFS, MTHFSD, MTIF2, MTIF3, MTLN, MTM1, MTMR11, MTMR12, MTMR14, MTMR2, MTMR3, MTMR4, MTMR6, MTMR7, MTMR9,
MTNAP1, MTNR1A, MTNR1B, MTO1, MTOR, MTPN, MTR, MTRES1, MTREX, MTRF1, MTRF1L, MTRFR, MTRNR2L1, MTRNR2L8, MTRR, MTSS1, MTSS2, MTTP, MTURN, MTUS1, MTUS2, MTX1, MTX2, MTX3, MUC1,
MUC12, MUC13, MUC15, MUC20, MUC3A, MUC6, MUC7, MUCL1, MUL1, MUS81, MUSK, MUSTN1, MUTYH, MVB12A, MVB12B, MVD, MVK, MVP, MX1, MX2, MXD1, MXD3, MXD4, MXI1, MXRA7,
MXRA8, MYADM, MYB, MYBBP1A, MYBL1, MYBL2, MYBPC1, MYC, MYCBP2, MYCBPAP, MYCL, MYCN, MYD88, MYDGF, MYEF2, MYF5, MYG1, MYH10, MYH11, MYH14, MYH2, MYH9, MYL11, MYL12A, MYL12B,
MYL3, MYL5, MYL6, MYL6B, MYL9, MYLIP, MYLK, MYLK3, MYMX, MYNN, MYO10, MYO15A, MYO15B, MYO16, MYO18A, MYO19, MYO1B, MYO1C, MYO1D, MYO1E, MYO1F, MYO3A, MYO5A, MYO5B, MYO5C,
MYO6, MYO7A, MYO9B, MYOCD, MYOCOS, MYOF, MYOG, MYOM1, MYORG, MYOZ3, MYPOP, MYRFL, MYRIP, MYSM1, MYT1, MYT1L, MYZAP, MZB1, MZF1, MZT1, MZT2A, MZT2B, N4BP1, N4BP2, N4BP2L2,
N4BP3, NAA15, NAA16, NAA20, NAA25, NAA30, NAA35, NAA38, NAA40, NAA50, NAA60, NAA80, NAAA, NAALAD2, NAALADL2, NAB1, NAB2, NABP1, NABP2, NACA, NACAD, NACC1, NACC2, NADK, NADK2,
NADSYN1, NAE1, NAF1, NAGA, NAGK, NAGLU, NAGPA, NAIF1, NALCN, NALF1, NALF2, NAMPT, NANOG, NANOS1, NANOS3, NANP, NANS, NAP1L1, NAP1L3, NAP1L4, NAP1L5, NAP1L6P, NAPA, NAPB, NAPEPLD,
NAPG, NARF, NARS1, NARS2, NASP, NAT1, NAT10, NAT14, NAT16, NAT9, NATD1, NAV1, NAV2, NAV3, NAXD, NAXE, NBAS, NBEA, NBEAL1, NBEAL2, NBL1, NBN, NBPF1, NBPF11, NBPF12,
NBPF3, NBR1, NCAM1, NCAM2, NCAN, NCAPD2, NCAPD3, NCAPG, NCAPG2, NCAPH, NCAPH2, NCBP1, NCBP2, NCBP2AS2, NCBP3, NCDN, NCEH1, NCK1, NCK2, NCKAP1, NCKAP1L, NCKAP5L, NCKIPSD, NCLN, NCMAP,
NCOA1, NCOA2, NCOA3, NCOA4, NCOA5, NCOA7, NCOR1, NCOR2, NCR3LG1, NCS1, NCSTN, NDC1, NDC80, NDE1, NDEL1, NDFIP2, NDN, NDNF, NDOR1, NDRG1, NDRG2, NDRG3, NDRG4, NDST1, NDST2,
NDST3, NDUFA10, NDUFA11, NDUFA12, NDUFA13, NDUFA2, NDUFA3, NDUFA5, NDUFA6, NDUFA7, NDUFA8, NDUFA9, NDUFAB1, NDUFAF1, NDUFAF2, NDUFAF3, NDUFAF4, NDUFAF5, NDUFAF6, NDUFAF7, NDUFAF8, NDUFB1, NDUFB10, NDUFB11, NDUFB2,
NDUFB3, NDUFB4, NDUFB5, NDUFB6, NDUFB7, NDUFB8, NDUFB9, NDUFC1, NDUFC2, NDUFC2-KCTD14, NDUFS1, NDUFS2, NDUFS3, NDUFS4, NDUFS5, NDUFS6, NDUFS7, NDUFS8, NDUFV1, NDUFV2, NDUFV3, NEBL, NECAB1, NECAB3, NECAP1,
NECAP2, NECTIN1, NECTIN2, NECTIN3, NEDD1, NEDD4, NEDD4L, NEDD8, NEDD8-MDP1, NEDD9, NEFH, NEFL, NEFM, NEGR1, NEIL1, NEIL2, NEIL3, NEK1, NEK10, NEK11, NEK2, NEK3, NEK4, NEK5, NEK7,
NEK8, NEK9, NELFA, NELFCD, NELFE, NELL1, NELL2, NEMF, NEMP1, NEMP2, NENF, NEO1, NES, NET1, NETO1, NETO2, NEU1, NEU3, NEU4, NEURL1, NEURL1B, NEURL2, NEURL3, NEURL4, NEUROD1,
NEUROD4, NEUROG1, NEUROG2, NEUROG3, NEXN, NF1, NF2, NFASC, NFAT5, NFATC1, NFATC2, NFATC2IP, NFATC3, NFATC4, NFE2, NFE2L1, NFE2L2, NFE2L3, NFIA, NFIB, NFIC, NFIL3, NFIX, NFKB1, NFKB2,
NFKBIA, NFKBIB, NFKBID, NFKBIL1, NFKBIZ, NFRKB, NFS1, NFU1, NFX1, NFXL1, NFYA, NFYB, NFYC, NGDN, NGEF, NGF, NGFR, NGLY1, NGRN, NHEJ1, NHERF1, NHERF2, NHLRC1, NHLRC2, NHLRC3,
NHP2, NHS, NHSL1, NHSL2, NHSL3, NIBAN3, NICN1, NICOL1, NID1, NID2, NIF3L1, NIFK, NIM1K, NIN, NINJ1, NINL, NIP7, NIPA1, NIPA2, NIPAL1, NIPAL2, NIPAL3, NIPAL4, NIPBL, NIPSNAP1,
NIPSNAP2, NIPSNAP3A, NIPSNAP3B, NIT1, NIT2, NKAIN1, NKAIN2, NKAIN3, NKAIN4, NKAP, NKAPD1, NKD1, NKD2, NKIRAS1, NKIRAS2, NKTR, NKX1-1, NKX1-2, NKX2-1, NKX2-2, NKX2-3, NKX2-5, NKX2-6, NKX2-8, NKX3-1,
NKX3-2, NKX6-1, NKX6-2, NLE1, NLGN1, NLGN2, NLGN3, NLGN4X, NLGN4Y, NLK, NLN, NLRC5, NLRP1, NLRP12, NLRP14, NLRP2B, NLRX1, NMBR, NMD3, NME1, NME2, NME3, NME4, NME5, NME6,
NME7, NME9, NMI, NMNAT1, NMNAT2, NMNAT3, NMRAL1, NMRK1, NMRK2, NMT1, NMT2, NMU, NMUR1, NOA1, NOAZFP, NOB1, NOC2L, NOC3L, NOC4L, NOCT, NOD1, NOD2, NODAL, NOG, NOL10,
NOL11, NOL12, NOL3, NOL4, NOL4L, NOL6, NOL7, NOL8, NOL9, NOLC1, NOM1, NONO, NOP10, NOP14, NOP16, NOP2, NOP53, NOP56, NOP58, NOP9, NOS1AP, NOS3, NOSIP, NOSTRIN, NOTCH1,
NOTO, NOTUM, NOVA1, NOX3, NOX4, NOX5, NOXA1, NOXO1, NOXRED1, NPAS1, NPAS3, NPAT, NPC1, NPC2, NPDC1, NPEPL1, NPFFR1, NPHP1, NPHP3, NPHP4, NPHS1, NPHS2, NPIPB2, NPL, NPLOC4,
NPM1, NPM3, NPNT, NPPB, NPPC, NPR1, NPRL2, NPTN, NPTX1, NPTX2, NPTXR, NPW, NPY, NPY1R, NPY2R, NPY5R, NQO1, NQO2, NR0B1, NR1D1, NR1D2, NR1H2, NR1H3, NR1I2, NR2C1,
NR2C2, NR2C2AP, NR2E1, NR2F1, NR2F2, NR2F6, NR3C1, NR3C2, NR4A1, NR4A2, NR4A3, NR5A2, NR6A1, NRARP, NRAS, NRBF2, NRBP1, NRBP2, NRCAM, NRDC, NRDE2, NREP, NRF1, NRG1, NRG2,
NRG3, NRG4, NRGN, NRIP1, NRIP3, NRK, NRL, NRM, NRN1, NRN1L, NRP1, NRP2, NRROS, NRSN2, NRTN, NRXN1, NRXN2, NRXN3, NSA2, NSD1, NSD2, NSD3, NSDHL, NSFL1C, NSG1,
NSG2, NSL1, NSMAF, NSMCE1, NSMCE2, NSMCE4A, NSMF, NSRP1, NSUN2, NSUN3, NSUN4, NSUN5, NSUN6, NSUN7, NT5C, NT5C1A, NT5C2, NT5C3A, NT5DC1, NT5DC2, NT5DC3, NT5M, NTAN1, NTAQ1, NTF3,
NTHL1, NTM, NTMT1, NTMT2, NTN3, NTN4, NTN5, NTNG1, NTNG2, NTPCR, NTRK1, NTRK2, NTRK3, NTS, NTSR1, NTSR2, NUAK1, NUAK2, NUB1, NUBP1, NUBP2, NUBPL, NUCB1, NUCB2, NUCKS1,
NUCLEOLIN, NUDCD1, NUDCD2, NUDCD3, NUDT1, NUDT11, NUDT13, NUDT15, NUDT16, NUDT16L1, NUDT17, NUDT18, NUDT19, NUDT2, NUDT21, NUDT22, NUDT3, NUDT4, NUDT4B, NUDT5, NUDT6, NUDT7, NUDT8, NUDT9, NUF2,
NUFIP1, NUFIP2, NUMA1, NUMB, NUMBL, NUP107, NUP133, NUP153, NUP155, NUP160, NUP188, NUP205, NUP210, NUP210L, NUP214, NUP35, NUP37, NUP42, NUP43, NUP50, NUP54, NUP58, NUP62CL, NUP85, NUP88,
NUP93, NUP98, NUS1, NUSAP1, NUTF2, NUTM1, NVL, NWD1, NWD2, NXF1, NXN, NXNL2, NXPE3, NXPH1, NXPH2, NXPH3, NXPH4, NXT1, NXT2, NYAP1, NYAP2, NYNRIN, OAF, OARD1, OAT,
OAZ1, OAZ2, OAZ3, OBI1, OBSCN-AS1, OBSL1, OCC1, OCEL1, OCIAD1, OCIAD2, OCLN, OCSTAMP, ODAD1, ODAD2, ODAD3, ODAD4, ODC1, ODF2L, ODF4, ODR4, OGA, OGDH, OGDHL, OGFOD1, OGFOD2,
OGFOD3, OGFR, OGFRL1, OGG1, OGN, OGT, OIP5, OLA1, OLFM1, OLFM2, OLFM3, OLFML1, OLFML2B, OLFML3, OLIG1, OLIG2, OLIG3, OMA1, ONECUT1, ONECUT2, OOSP3, OPA1, OPA3, OPCML, OPHN1,
OPLAH, OPN3, OPRK1, OPRL1, OPRM1, OPTN, OR13A1, OR4D2, OR51B5, OR51I2, OR51M1, OR52E5, OR5A2, OR5B2, OR5F1, OR6A2, OR6C70, OR9G1, ORAI1, ORAI2, ORAI3, ORC1, ORC2, ORC3, ORC4,
ORC5, ORC6, ORMDL1, ORMDL2, ORMDL3, OS9, OSBP, OSBP2, OSBPL10, OSBPL11, OSBPL1A, OSBPL3, OSBPL5, OSBPL6, OSBPL8, OSBPL9, OSCAR, OSCP1, OSER1, OSGEP, OSGEPL1, OSGIN1, OSGIN2, OSMR, OSR2,
OST4, OSTC, OSTF1, OSTM1, OTOF, OTOG, OTOP3, OTOR, OTP, OTUB1, OTUB2, OTUD1, OTUD3, OTUD4, OTUD5, OTUD6B, OTUD7A, OTUD7B, OTULIN, OTULINL, OTX1, OTX2, OVCA2, OVCH1, OVOL1,
OVOL2, OXA1L, OXCT1, OXLD1, OXNAD1, OXR1, OXSM, OXSR1, OXTR, P2RX1, P2RX2, P2RX4, P2RX6, P2RY1, P2RY2, P2RY6, P3H1, P3H2, P3H3, P3H4, P4HA1, P4HA2, P4HA3, P4HB, P4HTM,
PA2G4, PAAF1, PAAT, PABIR1, PABIR2, PABIR3, PABPC1, PABPC1L, PABPC4, PABPC4L, PABPC5, PABPN1, PACC1, PACRG, PACRGL, PACS1, PACS2, PACSIN1, PACSIN2, PACSIN3, PADI1, PADI2, PAF1, PAFAH1B1, PAFAH1B2,
PAFAH1B3, PAFAH2, PAG1, PAGR1, PAH, PAICS, PAIP1, PAIP2, PAIP2B, PAK1, PAK1IP1, PAK2, PAK3, PAK4, PAK5, PAK6, PALB2, PALD1, PALLD, PALM2AKAP2, PALMD, PALS1, PALS2, PAM, PAM16,
PAMR1, PAN2, PAN3, PANK1, PANK2, PANK3, PANK4, PANX1, PANX2, PAPLN, PAPOLA, PAPOLG, PAPPA, PAPSS1, PAQR3, PAQR4, PAQR7, PAQR8, PAQR9, PARD3, PARD3B, PARD6A, PARD6B, PARG, PARK7,
PARL, PARM1, PARN, PARP1, PARP10, PARP11, PARP12, PARP15, PARP16, PARP2, PARP3, PARP4, PARP6, PARP8, PARP9, PARPBP, PARS2, PARVA, PARVG, PASK, PATJ, PATL1, PATL2, PATZ1, PAWR,
PAX2, PAX3, PAX5, PAX6, PAX7, PAX9, PAXBP1, PAXIP1, PAXX, PBDC1, PBK, PBLD, PBRM1, PBX1, PBX2, PBX3, PBX4, PBXIP1, PC, PCBD2, PCBP1, PCBP2, PCBP3, PCBP4, PCCA,
PCCB, PCDH1, PCDH10, PCDH15, PCDH17, PCDH18, PCDH19, PCDH20, PCDH7, PCDH8, PCDH9, PCDHA10, PCDHA12, PCDHA6, PCDHA8, PCDHAC1, PCDHAC2, PCDHB1, PCDHB14, PCDHB2, PCDHB3, PCDHB7, PCDHB9, PCDHGA11, PCDHGA3,
PCDHGA5, PCDHGB6, PCDHGC3, PCDHGC4, PCED1A, PCED1B, PCF11, PCGF1, PCGF2, PCGF3, PCGF5, PCGF6, PCID2, PCIF1, PCK2, PCLAF, PCLO, PCM1, PCMTD1, PCMTD2, PCNA, PCNP, PCNT, PCNX1, PCNX2,
PCNX3, PCNX4, PCOLCE, PCOLCE2, PCP4, PCP4L1, PCSK1, PCSK2, PCSK4, PCSK5, PCSK6, PCSK7, PCSK9, PCTP, PCYOX1, PCYOX1L, PCYT1A, PCYT1B, PCYT2, PDAP1, PDCD1, PDCD10, PDCD11, PDCD2, PDCD2L,
PDCD4, PDCD5, PDCD6, PDCD6IP, PDCD7, PDCL, PDCL2, PDCL3, PDE10A, PDE11A, PDE12, PDE1A, PDE1B, PDE2A, PDE3A, PDE3B, PDE4A, PDE4B, PDE4C, PDE4D, PDE5A, PDE6B, PDE6D, PDE7A, PDE8A,
PDE9A, PDF, PDGFA, PDGFC, PDGFD, PDGFRA, PDGFRB, PDGFRL, PDHA1, PDHA2, PDHB, PDIA3, PDIA4, PDIA5, PDIA6, PDIK1L, PDK1, PDK2, PDK3, PDK4, PDLIM1, PDLIM2, PDLIM3, PDLIM4, PDLIM5,
PDLIM7, PDP1, PDP2, PDPK1, PDPN, PDRG1, PDS5A, PDS5B, PDSS1, PDSS2, PDX1, PDXDC1, PDXK, PDXP, PDZD11, PDZD2, PDZD4, PDZD7, PDZD8, PDZD9, PDZRN3, PDZRN4, PEAK1, PEAK3, PEAR1,
PEBP4, PECAM1, PEDS1, PEDS1-UBE2V1, PEF1, PEG10, PELI1, PELI2, PELI3, PELO, PELP1, PEMT, PENK, PEPD, PER1, PER2, PER3, PERP, PES1, PET100, PET117, PEX1, PEX10, PEX11B, PEX11G,
PEX12, PEX13, PEX14, PEX16, PEX19, PEX2, PEX26, PEX3, PEX39, PEX5, PEX5L, PEX6, PEX7, PFAS, PFDN1, PFDN2, PFDN4, PFDN5, PFDN6, PFKFB2, PFKFB3, PFKL, PFKM, PFN1, PFN2,
PFN3, PFN4, PGAM1, PGAM5, PGAP1, PGAP2, PGAP3, PGAP4, PGBD1, PGBD2, PGBD3, PGBD4, PGBD5, PGCKA1, PGD, PGF, PGGHG, PGGT1B, PGK1, PGK2, PGLS, PGM1, PGM2, PGM2L1, PGM3,
PGP, PGPEP1, PGPEP1L, PGR, PGRMC1, PGRMC2, PGS1, PHACTR1, PHACTR2, PHACTR4, PHAF1, PHAX, PHB1, PHB2, PHC1, PHC2, PHC3, PHETA1, PHETA2, PHF1, PHF11, PHF12, PHF13, PHF14, PHF19,
PHF2, PHF20, PHF20L1, PHF21A, PHF21B, PHF23, PHF3, PHF5A, PHF6, PHF7, PHF8, PHGDH, PHIP, PHKA1, PHKA2, PHKB, PHKG1, PHKG2, PHLDA1, PHLDA2, PHLDA3, PHLDB1, PHLDB2, PHLDB3, PHLPP1,
PHOSPHO1, PHOSPHO2, PHOX2A, PHOX2B, PHPT1, PHRF1, PHTF1, PHTF2, PHYH, PHYHD1, PHYHIP, PHYHIPL, PHYKPL, PI16, PI4K2A, PI4K2B, PI4KA, PI4KB, PIANP, PIAS1, PIAS2, PIAS3, PIAS4, PIBF1, PICALM,
PICK1, PID1, PIDD1, PIERCE1, PIERCE2, PIEZO1, PIEZO2, PIF1, PIGA, PIGB, PIGBOS1, PIGC, PIGF, PIGG, PIGH, PIGK, PIGL, PIGM, PIGN, PIGO, PIGP, PIGQ, PIGS, PIGT, PIGU,
PIGV, PIGW, PIGX, PIGY, PIGZ, PIH1D1, PIH1D2, PIK3AP1, PIK3C2A, PIK3C2B, PIK3C3, PIK3CA, PIK3CB, PIK3CD, PIK3IP1, PIK3R1, PIK3R2, PIK3R3, PIK3R4, PIK3R5, PIKFYVE, PIM1, PIM2, PIM3, PIMREG,
PIN1, PIN4, PINK1, PINLYP, PINX1, PIP4K2B, PIP4K2C, PIP4P1, PIP4P2, PIP5K1A, PIP5K1B, PIP5KL1, PIPOX, PIR, PISD, PITHD1, PITPNA, PITPNC1, PITPNM1, PITPNM2, PITRM1, PITX1, PITX2, PITX3, PIWIL2,
PIWIL4, PJA1, PJA2, PJVK, PKD1, PKD1L2, PKD2, PKD2L2, PKDCC, PKDREJ, PKHD1L1, PKIA, PKIB, PKIG, PKM, PKMYT1, PKN1, PKN2, PKN3, PKNOX1, PKNOX2, PKP1, PKP2, PKP4, PLA2G12A,
PLA2G15, PLA2G3, PLA2G4B, PLA2G4C, PLA2G6, PLA2R1, PLAA, PLAAT1, PLAAT3, PLAAT5, PLAC8, PLAC9, PLAG1, PLAGL1, PLAGL2, PLAT, PLAU, PLAUR, PLBD2, PLCB1, PLCB2, PLCB3, PLCB4, PLCD1, PLCD3,
PLCG1, PLCG2, PLCH1, PLCL1, PLCL2, PLCXD1, PLCXD2, PLD1, PLD2, PLD3, PLD5, PLEC, PLEKHA1, PLEKHA2, PLEKHA3, PLEKHA5, PLEKHA6, PLEKHA7, PLEKHA8, PLEKHB1, PLEKHB2, PLEKHD1, PLEKHF1, PLEKHF2, PLEKHG1,
PLEKHG2, PLEKHG3, PLEKHG4, PLEKHG4B, PLEKHG5, PLEKHG6, PLEKHH1, PLEKHH2, PLEKHH3, PLEKHJ1, PLEKHM1, PLEKHM3, PLEKHO2, PLGRKT, PLIN2, PLIN3, PLIN5, PLK1, PLK2, PLK3, PLK4, PLK5, PLLP, PLOD1, PLOD2,
PLOD3, PLP1, PLP2, PLPBP, PLPP1, PLPP3, PLPP5, PLPP6, PLPP7, PLPPR1, PLPPR2, PLPPR3, PLPPR5, PLRG1, PLS1, PLS3, PLSCR1, PLSCR2, PLSCR3, PLSCR4, PLTP, PLXDC1, PLXDC2, PLXNA2, PLXNA3,
PLXNA4, PLXNB1, PLXNC1, PM20D1, PM20D2, PMAIP1, PMEL, PMEPA1, PMF1, PMFBP1, PML, PMM1, PMM2, PMP22, PMPCA, PMPCB, PMS1, PMS2, PMVK, PNCK, PNISR, PNKD, PNKP, PNLIPRP1, PNMA1,
PNMA2, PNMA8A, PNMA8B, PNMA8C, PNMT, PNN, PNO1, PNP, PNPLA2, PNPLA3, PNPLA5, PNPLA6, PNPLA7, PNPLA8, PNPO, PNPT1, PNRC1, PNRC2, POC1A, POC1B, POC1B-GALNT4, POC5, PODNL1, PODXL, PODXL2,
POFUT1, POFUT2, POFUT3, POFUT4, POGK, POGLUT1, POGLUT2, POGLUT3, POGZ, POLA1, POLA2, POLB, POLD1, POLD2, POLD3, POLD4, POLDIP2, POLDIP3, POLE, POLE2, POLE3, POLE4, POLG, POLG2, POLH,
POLI, POLK, POLL, POLM, POLN, POLQ, POLR1A, POLR1B, POLR1C, POLR1D, POLR1E, POLR1F, POLR1G, POLR1H, POLR2A, POLR2B, POLR2C, POLR2D, POLR2E, POLR2G, POLR2H, POLR2I, POLR2J3, POLR2K, POLR2L,
POLR2M, POLR3A, POLR3B, POLR3C, POLR3D, POLR3E, POLR3F, POLR3G, POLR3GL, POLR3H, POLR3K, POLRMT, POM121, POM121C, POM121L2, POMC, POMGNT1, POMGNT2, POMK, POMP, POMT1, POMT2, PON1, PON2, PON3,
POP1, POP4, POP5, POP7, POPDC1, POPDC2, POR, PORCN, POT1, POU2AF3, POU2F1, POU2F2, POU2F3, POU3F1, POU3F2, POU3F3, POU4F1, POU4F2, POU4F3, POU5F1, POU6F1, POU6F2, PPA1, PPA2, PPAN,
PPARA, PPARD, PPARG, PPARGC1A, PPARGC1B, PPAT, PPCDC, PPDPF, PPEF1, PPFIA1, PPFIA2, PPFIA3, PPFIA4, PPFIBP1, PPFIBP2, PPHLN1, PPIA, PPIB, PPIC, PPID, PPIE, PPIF, PPIG, PPIH, PPIL1,
PPIL2, PPIL3, PPIL4, PPIL6, PPIP5K2, PPL, PPM1A, PPM1B, PPM1D, PPM1E, PPM1F, PPM1G, PPM1H, PPM1J, PPM1K, PPM1L, PPM1N, PPME1, PPOX, PPP1CA, PPP1CB, PPP1CC, PPP1R10, PPP1R11, PPP1R12A,
PPP1R12B, PPP1R12C, PPP1R13B, PPP1R13L, PPP1R14A, PPP1R14B, PPP1R15B, PPP1R16A, PPP1R16B, PPP1R18, PPP1R1B, PPP1R1C, PPP1R2, PPP1R21, PPP1R26, PPP1R35, PPP1R36, PPP1R37, PPP1R3B, PPP1R3C, PPP1R3D, PPP1R3E, PPP1R3F, PPP1R3G, PPP1R7,
PPP1R8, PPP1R9A, PPP1R9B, PPP2CA, PPP2CB, PPP2R1A, PPP2R1B, PPP2R2A, PPP2R2C, PPP2R2D, PPP2R3A, PPP2R3B, PPP2R3C, PPP2R5A, PPP2R5B, PPP2R5C, PPP2R5D, PPP2R5E, PPP3CB, PPP3CC, PPP3R1, PPP3R2, PPP4C, PPP4R1, PPP4R2,
PPP4R3A, PPP4R3B, PPP5C, PPP5D1P, PPP6C, PPP6R1, PPP6R2, PPP6R3, PPRC1, PPT1, PPT2, PPTC7, PPWD1, PQBP1, PRAC1, PRAC2, PRADC1, PRAF2, PRAG1, PRC1, PRCC, PRCP, PRDM1, PRDM10, PRDM11,
PRDM12, PRDM13, PRDM14, PRDM15, PRDM16, PRDM2, PRDM4, PRDM5, PRDM6, PRDM8, PRDX1, PRDX2, PRDX3, PRDX5, PRDX6, PREB, PRELID1, PRELID2, PRELID3A, PRELID3B, PREP, PREPL, PREX1, PREX2, PRH1,
PRICKLE1, PRICKLE2, PRICKLE3, PRICKLE4, PRIM1, PRIM2, PRIMA1, PRIMPOL, PRKAA1, PRKAA2, PRKAB1, PRKAB2, PRKACA, PRKACB, PRKAG1, PRKAG2, PRKAR1A, PRKAR2A, PRKAR2B, PRKCA, PRKCB, PRKCD, PRKCE, PRKCG, PRKCH,
PRKCI, PRKCQ, PRKCSH, PRKCZ, PRKD2, PRKD3, PRKDC, PRKG1, PRKG2, PRKN, PRKRA, PRKRIP1, PRLHR, PRLR, PRMT1, PRMT2, PRMT2IP, PRMT3, PRMT5, PRMT6, PRMT7, PRMT8, PRMT9, PRNP, PROC,
PROCA1, PROK2, PROKR1, PROM1, PROM2, PRORP, PROS1, PROSER1, PROSER2, PROSER3, PROX1, PRP4K, PRPF18, PRPF19, PRPF3, PRPF31, PRPF38A, PRPF38B, PRPF39, PRPF4, PRPF40A, PRPF40B, PRPF6, PRPF8, PRPH,
PRPS1, PRPS2, PRPSAP1, PRPSAP2, PRR11, PRR13, PRR14, PRR14L, PRR15, PRR15L, PRR16, PRR18, PRR23B, PRR29, PRR3, PRR35, PRR36, PRR4, PRR5, PRR5-ARHGAP8, PRR5L, PRR7, PRRC1, PRRC2A, PRRC2B,
PRRC2C, PRRG2, PRRG3, PRRG4, PRRT1, PRRT1B, PRRT2, PRRT3, PRRT4, PRRX1, PRRX2, PRSS12, PRSS16, PRSS22, PRSS23, PRSS27, PRSS35, PRSS48, PRSS50, PRSS56, PRTFDC1, PRTG, PRUNE1, PRUNE2, PRX,
PRXL2B, PRXL2C, PSAP, PSAT1, PSCA, PSD, PSD2, PSD3, PSD4, PSEN1, PSEN2, PSENEN, PSIP1, PSKH1, PSKH2, PSMA1, PSMA2, PSMA3, PSMA4, PSMA5, PSMA6, PSMA7, PSMA8, PSMB1, PSMB10,
PSMB3, PSMB4, PSMB5, PSMB6, PSMB7, PSMB8, PSMB9, PSMC1, PSMC2, PSMC3, PSMC4, PSMC5, PSMC6, PSMD1, PSMD10, PSMD11, PSMD12, PSMD13, PSMD14, PSMD2, PSMD3, PSMD4, PSMD5, PSMD6, PSMD7,
PSMD8, PSMD9, PSME1, PSME3, PSME3IP1, PSME4, PSMF1, PSMG1, PSMG2, PSMG4, PSORS1C1, PSORS1C2, PSPC1, PSPH, PSRC1, PSTK, PSTPIP2, PTAR1, PTBP1, PTBP2, PTBP3, PTCD1, PTCD2, PTCD3, PTCH1,
PTCH2, PTCHD1, PTDSS1, PTDSS2, PTEN, PTER, PTF1A, PTGDR, PTGER1, PTGER2, PTGER3, PTGER4, PTGES2, PTGES3, PTGES3L, PTGFRN, PTGIS, PTGR1, PTGR2, PTGR3, PTGS2, PTH1R, PTH2, PTH2R, PTHLH,
PTK2, PTK2B, PTK7, PTMA, PTMS, PTN, PTOV1, PTP4A1, PTP4A2, PTPA, PTPDC1, PTPMT1, PTPN1, PTPN11, PTPN12, PTPN13, PTPN14, PTPN18, PTPN2, PTPN21, PTPN23, PTPN3, PTPN4, PTPN5, PTPN6,
PTPN9, PTPRA, PTPRB, PTPRD, PTPRE, PTPRF, PTPRG, PTPRJ, PTPRK, PTPRM, PTPRN, PTPRN2, PTPRO, PTPRR, PTPRS, PTPRT, PTPRU, PTPRZ1, PTRH1, PTRH2, PTRHD1, PTS, PTTG1, PTTG1IP, PTX3,
PUF60, PUM1, PUM2, PUM3, PURA, PURB, PURG, PUS1, PUS10, PUS3, PUS7, PUS7L, PUSL1, PVR, PWP1, PWWP2A, PWWP2B, PWWP3A, PWWP3B, PXDC1, PXDN, PXDNL, PXK, PXMP2, PXMP4,
PXN, PXT1, PXYLP1, PYCR2, PYCR3, PYDC1, PYGB, PYGL, PYGM, PYGO1, PYGO2, PYHIN1, PYM1, PYROXD1, PYROXD2, PYURF, PYY, PZP, QARS1, QDPR, QKI, QNG1, QPCT, QPRT, QRFPR,
QRICH1, QRICH2, QRSL1, QSER1, QSOX1, QTMAN, QTRT1, QTRT2, R3HCC1, R3HCC1L, R3HDM1, R3HDM2, R3HDML, RAB10, RAB11A, RAB11B, RAB11FIP1, RAB11FIP2, RAB11FIP3, RAB11FIP4, RAB11FIP5, RAB12, RAB13, RAB14, RAB15,
RAB17, RAB18, RAB19, RAB1A, RAB1B, RAB20, RAB21, RAB22A, RAB23, RAB24, RAB27A, RAB27B, RAB28, RAB29, RAB2A, RAB2B, RAB30, RAB31, RAB32, RAB33A, RAB34, RAB35, RAB36, RAB38, RAB39A,
RAB39B, RAB3A, RAB3B, RAB3C, RAB3D, RAB3GAP1, RAB3GAP2, RAB3IL1, RAB3IP, RAB40B, RAB40C, RAB42, RAB4A, RAB4B, RAB5A, RAB5B, RAB5C, RAB5IF, RAB6A, RAB6C, RAB7A, RAB8A, RAB8B, RAB9A, RABAC1,
RABEP1, RABEP2, RABEPK, RABGAP1, RABGAP1L, RABGEF1, RABGGTA, RABGGTB, RABIF, RABL3, RABL6, RAC1, RAC2, RAC3, RACGAP1, RACK1, RAD1, RAD17, RAD18, RAD21, RAD21L1, RAD23A, RAD23B, RAD50, RAD51,
RAD51AP1, RAD51AP2, RAD51B, RAD51C, RAD52, RAD54B, RAD54L, RAD9A, RAD9B, RADIL, RADX, RAE1, RAET1G, RAET1L, RAF1, RAG1, RAI1, RAI14, RALA, RALB, RALBP1, RALGAPA1, RALGAPA2, RALGAPB, RALGDS,
RALGPS1, RALGPS2, RALY, RALYL, RAMAC, RAMP3, RAN, RANBP1, RANBP10, RANBP17, RANBP2, RANBP3, RANBP6, RANBP9, RANGAP1, RANGRF, RAP1A, RAP1B, RAP1GAP, RAP1GAP2, RAP1GDS1, RAP2A, RAP2B, RAP2C, RAPGEF1,
RAPGEF2, RAPGEF3, RAPGEF4, RAPGEF5, RAPGEF6, RAPGEFL1, RAPH1, RARA, RARB, RARG, RARRES1, RARRES2, RARS1, RARS2, RASA1, RASA2, RASA3, RASAL1, RASAL2, RASD1, RASEF, RASGEF1B, RASGEF1C, RASGRF1, RASGRF2,
RASGRP2, RASGRP3, RASIP1, RASL10A, RASL10B, RASL11B, RASL12, RASSF1, RASSF10, RASSF2, RASSF4, RASSF5, RASSF6, RASSF7, RASSF8, RAVER1, RAVER2, RAX, RB1, RB1CC1, RBAK, RBAK-RBAKDN, RBBP4, RBBP5, RBBP6,
RBBP7, RBBP8, RBBP8NL, RBBP9, RBCK1, RBFA, RBFOX2, RBFOX3, RBIS, RBL1, RBL2, RBM10, RBM11, RBM12, RBM12B, RBM14, RBM15, RBM15B, RBM17, RBM18, RBM19, RBM20, RBM22, RBM23, RBM24,
RBM25, RBM27, RBM28, RBM3, RBM33, RBM34, RBM38, RBM39, RBM4, RBM41, RBM42, RBM43, RBM45, RBM46, RBM47, RBM48, RBM4B, RBM5, RBM6, RBM7, RBM8A, RBMS1, RBMS2, RBMS3, RBMX,
RBMX2, RBMXL1, RBP1, RBP4, RBP5, RBP7, RBPJ, RBPJL, RBPMS, RBPMS2, RBSN, RBX1, RC3H1, RC3H2, RCAN1, RCAN2, RCAN3, RCBTB1, RCBTB2, RCC1, RCC2, RCCD1, RCE1, RCHY1, RCL1,
RCN1, RCN2, RCOR1, RCOR2, RCOR3, RDH10, RDH11, RDH13, RDH14, RDM1, RDX, REC8, RECK, RECQL, RECQL4, RECQL5, REEP3, REEP4, REEP5, REEP6, REL, RELA, RELB, RELCH, RELL1,
RELL2, RELN, RELT, REM1, REN, REPIN1, REPS1, RER1, RERE, RERG, RERGL, RESF1, RESP18, REST, RET, RETREG1, RETREG2, RETREG3, RETSAT, REV1, REV3L, REX1BD, REXO1, REXO2, REXO4,
REXO5, RFC1, RFC2, RFC3, RFC4, RFC5, RFESD, RFFL, RFK, RFLNA, RFNG, RFPL2, RFT1, RFTN1, RFTN2, RFWD3, RFX1, RFX2, RFX3, RFX4, RFX5, RFX6, RFX7, RFX8, RFXANK,
RFXAP, RGCC, RGL1, RGL2, RGL3, RGMA, RGMB, RGP1, RGS10, RGS12, RGS14, RGS16, RGS17, RGS18, RGS19, RGS2, RGS20, RGS22, RGS3, RGS4, RGS5, RGS6, RGS7, RGS7BP, RGS9,
RGS9BP, RGSL1, RHBDD1, RHBDD2, RHBDD3, RHBDF1, RHBG, RHCE, RHCG, RHD, RHEB, RHEBL1, RHNO1, RHOA, RHOB, RHOBTB2, RHOBTB3, RHOC, RHOD, RHOF, RHOG, RHOH, RHOQ, RHOT1, RHOT2,
RHOV, RHPN1, RHPN2, RIBC1, RIBC2, RIC1, RIC3, RIC8A, RIC8B, RICTOR, RIDA, RIF1, RIIAD1, RILP, RILPL1, RILPL2, RIMBP2, RIMKLA, RIMKLB, RIMOC1, RIMS1, RIMS2, RIMS3, RIN1, RINL,
RINT1, RIOK1, RIOK2, RIOK3, RIOX1, RIOX2, RIPK1, RIPK2, RIPK3, RIPK4, RIPOR2, RIPOR3, RIPPLY2, RIT1, RITA1, RLF, RLIG1, RLIM, RMC1, RMDN1, RMDN2, RMDN3, RMI1, RMI2, RMND1,
RMND5A, RMND5B, RMP64, RNASE11, RNASE4, RNASE9, RNASEH1, RNASEH2A, RNASEH2B, RNASEH2C, RNASEK, RNASEK-C17orf49, RNASEL, RND1, RND2, RND3, RNF103, RNF11, RNF111, RNF112, RNF113A, RNF114, RNF115, RNF121, RNF123,
RNF125, RNF126, RNF13, RNF130, RNF135, RNF138, RNF139, RNF14, RNF141, RNF144A, RNF144B, RNF145, RNF146, RNF149, RNF150, RNF151, RNF152, RNF157, RNF166, RNF167, RNF168, RNF169, RNF170, RNF175, RNF180,
RNF181, RNF182, RNF185, RNF186, RNF187, RNF19A, RNF19B, RNF2, RNF207, RNF208, RNF212, RNF212B, RNF213, RNF214, RNF215, RNF216, RNF217, RNF220, RNF225, RNF227, RNF24, RNF25, RNF26, RNF32, RNF34,
RNF38, RNF4, RNF40, RNF43, RNF44, RNF5, RNF6, RNF7, RNF8, RNFT1, RNFT2, RNGTT, RNMT, RNPEP, RNPS1, RO60, ROBO1, ROBO2, ROBO3, ROBO4, ROCK1, ROCK2, ROGDI, ROM1, ROMO1,
ROPN1L, ROR1, ROR2, RORA, RORB, RP2, RP9, RPA1, RPA2, RPA3, RPAIN, RPAP1, RPAP2, RPAP3, RPE, RPEL1, RPF1, RPF2, RPGR, RPGRIP1L, RPH3A, RPH3AL, RPIA, RPL10, RPL10A,
RPL11, RPL12, RPL13, RPL13A, RPL14, RPL15, RPL17, RPL17-C18orf32, RPL18, RPL18A, RPL19, RPL21, RPL22, RPL22L1, RPL23, RPL23A, RPL24, RPL26, RPL26L1, RPL27, RPL27A, RPL28, RPL29, RPL3, RPL30,
RPL31, RPL32, RPL34, RPL35, RPL35A, RPL36, RPL36A, RPL36A-HNRNPH2, RPL36AL, RPL37, RPL37A, RPL38, RPL39, RPL39L, RPL3L, RPL4, RPL41, RPL5, RPL6, RPL7, RPL7A, RPL7L1, RPL8, RPL9, RPLP0,
RPLP1, RPLP2, RPN1, RPN2, RPP14, RPP21, RPP25, RPP25L, RPP30, RPP38, RPP40, RPRD1A, RPRD1B, RPRD2, RPRM, RPRML, RPS10, RPS10-NUDT3, RPS11, RPS12, RPS13, RPS14, RPS15, RPS15A, RPS16,
RPS17, RPS18, RPS19, RPS19BP1, RPS2, RPS20, RPS21, RPS23, RPS24, RPS25, RPS26, RPS27, RPS27A, RPS27L, RPS28, RPS29, RPS3, RPS3A, RPS4X, RPS4Y1, RPS5, RPS6, RPS6KA1, RPS6KA2, RPS6KA3,
RPS6KA5, RPS6KB1, RPS6KB2, RPS6KC1, RPS6KL1, RPS7, RPS8, RPS9, RPSA, RPTOR, RPUSD1, RPUSD2, RPUSD3, RPUSD4, RRAD, RRAGA, RRAGC, RRAGD, RRAS, RRAS2, RRBP1, RREB1, RRM1, RRM2, RRM2B,
RRN3, RRP1, RRP12, RRP15, RRP1B, RRP36, RRP7A, RRP8, RRP9, RRS1, RSAD1, RSAD2, RSBN1, RSBN1L, RSF1, RSL1D1, RSL24D1, RSPH1, RSPH14, RSPH3, RSPH4A, RSPH6A, RSPH9, RSPO1, RSPO2,
RSPO3, RSPO4, RSPRY1, RSRC1, RSRC2, RSRP1, RSU1, RTBDN, RTCB, RTEL1, RTEL1-TNFRSF6B, RTF2, RTKN, RTKN2, RTL10, RTL5, RTL6, RTL8A, RTL8B, RTN1, RTN2, RTN3, RTN4, RTN4IP1, RTN4R,
RTN4RL1, RTN4RL2, RTP3, RTRAF, RTTN, RUBCN, RUBCNL, RUFY1, RUFY2, RUFY3, RUFY4, RUMY1, RUNDC1, RUNDC3A, RUNX1, RUNX1T1, RUSC1, RUSC2, RUSF1, RUVBL1, RUVBL2, RWDD1, RWDD2A, RWDD3, RWDD4,
RXFP3, RXRB, RXRG, RXYLT1, RYBP, RYK, RYR1, RYR2, RYR3, S100A1, S100A10, S100A11, S100A13, S100A16, S100A2, S100A4, S100A6, S100Z, S1PR1, S1PR2, S1PR3, SAAL1, SAC3D1, SACK1B, SACK1D,
SACK1E, SACK1F, SACK1H, SACM1L, SACS, SAE1, SAFB, SAFB2, SALL1, SALL2, SALL3, SALL4, SAMD10, SAMD11, SAMD12, SAMD13, SAMD14, SAMD3, SAMD4A, SAMD4B, SAMD5, SAMHD1, SAMM50, SAMSN1, SAMTOR,
SANBR, SAP130, SAP18, SAP30, SAP30BP, SAP30L, SAPCD2, SAR1A, SAR1B, SARAF, SARM1, SARNP, SARS1, SARS2, SART1, SART3, SASH1, SASS6, SAT1, SAT2, SATB1, SATB2, SATL1, SAV1, SAXO1,
SAXO2, SAXO4, SAXO5, SAXO6, SAYSD1, SBDS, SBF1, SBF2, SBK1, SBNO1, SBNO2, SC5D, SCAF1, SCAF11, SCAF4, SCAF8, SCAI, SCAMP1, SCAMP3, SCAMP4, SCAMP5, SCAND1, SCAND3, SCAP, SCAPER,
SCARA3, SCARA5, SCARB1, SCARB2, SCARF2, SCD, SCD5, SCFD1, SCFD2, SCG2, SCG3, SCG5, SCGB1D2, SCGB2A1, SCGB2B2, SCGB3A1, SCGB3A2, SCGN, SCHIP1, SCIN, SCLT1, SCLY, SCMH1, SCN1A, SCN1B,
SCN2A, SCN2B, SCN3B, SCN4A, SCN4B, SCN5A, SCN8A, SCN9A, SCNM1, SCNN1A, SCNN1G, SCO1, SCO2, SCOC, SCP2, SCPEP1, SCRIB, SCRN3, SCRT1, SCRT2, SCTR, SCUBE1, SCUBE3, SCX, SCYGR3,
SCYGR4, SCYL3, SDAD1, SDC1, SDC2, SDC3, SDC4, SDCBP, SDCBP2, SDCCAG8, SDE2, SDF2, SDF2L1, SDF4, SDHA, SDHAF1, SDHAF2, SDHAF3, SDHAF4, SDHB, SDHC, SDHD, SDK1, SDK2, SDR39U1,
SEC11A, SEC13, SEC14L1, SEC14L2, SEC14L5, SEC16A, SEC16B, SEC22A, SEC22B, SEC22C, SEC23A, SEC23B, SEC23IP, SEC24A, SEC24B, SEC24C, SEC24D, SEC31A, SEC31B, SEC61A1, SEC61A2, SEC61B, SEC61G, SEC62, SEC63,
SECISBP2, SECISBP2L, SEH1L, SEL1L, SEL1L2, SEL1L3, SELENBP1, SELENOF, SELENOH, SELENOI, SELENOK, SELENOM, SELENON, SELENOO, SELENOP, SELENOS, SELENOT, SELENOV, SELENOW, SEM1, SEMA3A, SEMA3B, SEMA3C, SEMA3D, SEMA3E,
SEMA3F, SEMA3G, SEMA4A, SEMA4C, SEMA4D, SEMA4F, SEMA4G, SEMA5A, SEMA5B, SEMA6A, SEMA6C, SEMA6D, SEMA7A, SEMG1, SENP1, SENP2, SENP3, SENP3-EIF4A1, SENP5, SENP6, SENP7, SEPHS1, SEPSECS, SEPTIN1, SEPTIN10,
SEPTIN11, SEPTIN2, SEPTIN4, SEPTIN5, SEPTIN7, SEPTIN8, SEPTIN9, SERAC1, SERBP1, SERF2, SERGEF, SERHL2, SERINC3, SERINC5, SERP1, SERP2, SERPINA1, SERPINA12, SERPINB1, SERPINB10, SERPINB6, SERPINB8, SERPINB9, SERPINE2, SERPINF1,
SERPING1, SERPINH1, SERPINI1, SERTAD1, SERTAD2, SERTAD3, SERTAD4, SERTM1, SESN1, SESN2, SESN3, SESTD1, SET, SETBP1, SETD1A, SETD1B, SETD2, SETD3, SETD4, SETD5, SETD6, SETD7, SETD9, SETDB1, SETDB2,
SETMAR, SETX, SEZ6, SEZ6L, SEZ6L2, SF1, SF3A1, SF3A2, SF3A3, SF3B1, SF3B2, SF3B3, SF3B4, SF3B5, SF3B6, SFI1, SFMBT1, SFMBT2, SFN, SFPQ, SFR1, SFRP1, SFRP2, SFRP5, SFSWAP,
SFT2D1, SFT2D2, SFT2D3, SFTA2, SFTA3, SFXN2, SFXN3, SFXN4, SFXN5, SGCB, SGCE, SGF29, SGIP1, SGK1, SGK3, SGMS1, SGMS2, SGO1, SGO2, SGPL1, SGPP1, SGPP2, SGSH, SGSM1, SGSM2,
SGSM3, SGTA, SGTB, SH2B1, SH2B3, SH2D3A, SH2D3C, SH2D4A, SH2D4B, SH2D5, SH2D6, SH2D7, SH3BGR, SH3BGRL, SH3BGRL2, SH3BGRL3, SH3BP1, SH3BP2, SH3BP4, SH3BP5, SH3BP5L, SH3D19, SH3GL1, SH3GL2, SH3GL3,
SH3GLB1, SH3GLB2, SH3KBP1, SH3PXD2A, SH3PXD2B, SH3RF1, SH3RF2, SH3RF3, SH3TC2, SH3YL1, SHANK2, SHANK3, SHARPIN, SHB, SHBG, SHC1, SHC2, SHC3, SHC4, SHCBP1, SHD, SHE, SHF, SHFL, SHH,
SHISA2, SHISA3, SHISA4, SHISA5, SHISA6, SHISA9, SHISAL2A, SHISAL2B, SHKBP1, SHLD1, SHLD2, SHLD3, SHMT1, SHMT2, SHOC1, SHOC2, SHOX, SHOX2, SHPK, SHPRH, SHQ1, SHROOM1, SHROOM3, SHROOM4, SHTN1,
SIAE, SIAH1, SIAH2, SIDT2, SIGIRR, SIGMAR1, SIK2, SIK3, SIKE1, SIL1, SIM1, SIM2, SIN3A, SIN3B, SINHCAF, SIPA1, SIPA1L1, SIPA1L3, SIRAL1, SIRAL2, SIRT1, SIRT2, SIRT3, SIRT4, SIRT5,
SIRT6, SIVA1, SIX1, SIX2, SIX3, SIX4, SIX5, SIX6, SKA1, SKA2, SKA3, SKAP2, SKI, SKIC2, SKIC3, SKIC8, SKIDA1, SKIL, SKOR1, SKOR2, SKP1, SKP2, SLA, SLAIN1, SLAIN2,
SLAMF8, SLBP, SLC10A2, SLC10A3, SLC10A7, SLC11A2, SLC12A1, SLC12A2, SLC12A5, SLC12A6, SLC12A8, SLC12A9, SLC13A3, SLC13A4, SLC13A5, SLC14A1, SLC14A2, SLC15A1, SLC15A2, SLC15A4, SLC16A1, SLC16A10, SLC16A11, SLC16A12, SLC16A13,
SLC16A14, SLC16A2, SLC16A3, SLC16A4, SLC16A5, SLC16A6, SLC16A7, SLC16A9, SLC17A3, SLC17A5, SLC17A6, SLC17A7, SLC17A9, SLC18A2, SLC18A3, SLC18B1, SLC19A2, SLC19A3, SLC1A1, SLC1A2, SLC1A3, SLC1A4, SLC1A5, SLC1A6, SLC20A1
